Organism: Candida tropicalis MYA-3404
Source: Gene Ontology annotations
Aspect: molecular function
Evidence codes: IEA electronic annotation

Genes annotated directly: enables, IEA (5):
- CTRG_03983 (nicotinate-nucleotide diphosphorylase (carboxylating))
- HIS7 (imidazoleglycerol-phosphate synthase)
- CTRG_05572 (initiator tRNA phosphoribosyl transferase family protein)
- RIT1 (tRNA A64-2'-O-ribosylphosphate transferase)
- MEU1 (S-methyl-5-thioadenosine phosphorylase)

Further genes annotated to more specific terms (4):
- HIS1 (ATP phosphoribosyltransferase)
- APT1 (adenine phosphoribosyltransferase)
- PNP1 (purine-nucleoside phosphorylase)
- NPT1 (nicotinate phosphoribosyltransferase)

GO term: pentosyltransferase activity
Catalysis of the transfer of a pentosyl group from one compound (donor) to another (acceptor).
Identifier: GO:0016763
Synonyms: transferase activity, transferring pentosyl groups
Parent terms: is a glycosyltransferase activity
Child terms with annotated genes: ATP phosphoribosyltransferase activity (1); nicotinate-nucleotide diphosphorylase (carboxylating) activity (2); purine-nucleoside phosphorylase activity (2); purine phosphoribosyltransferase activity (1)
